microRNA set: Wnt3a
Species: Homo sapiens
Database: miEAA, NPInter mature

microRNAs (1):
hsa-miR-766-3p
